PSMA4 (Homo sapiens): relations recorded in MSigDB transcription factor motif sets

PSMA4 has its expression controlled by ELK1; NRF1; SP1.